Organism: Homo sapiens
Source: Harmonizome dataset GeneRIF Biological Term Annotations
Set type: biological term
Association: gene-biological term associations from literature-supported statements describing functions of genes
Measurement: association by literature curation

Genes (422):
ELP1, FUT1, PRNP, STAMBP, CSGALNACT1, NT5C3A, SIRT4, KIF11, ADRB2, SRSF10, CYP3A5, NUCLEOLIN, MIR107, HDAC6, LDLR, ATM, LEP, MIR34A, EIF2S1, ADAMTS13, PRL, ANXA5, RPA1, CD44, CBX2,
CDK5, POLK, UBE2I, ARG1, MTFMT, RPS6KB1, NLK, CYP2C19, FLNB, E2F3, BDNF, VHL, SERPINF1, EGFR, APP, APOE, WNK2, MAP3K7, CYP3A4, BIRC3, SIRT2, F8, MYH6, F10, CYP21A2,
GHRL, GATA1, PLK1, CYP2B6, B4GALT2, GPIHBP1, MT-TI, PAH, PARP1, CXCR4, TP53, TOP1MT, NXF1, BID, LPL, CLCN4, SLC2A1, WRN, SPI1, PNP, APOBEC3G, HTT, TYMS, ADARB1, SPHK2,
PRKDC, BRAF, SLC16A12, PCLO, SOCS1, CAT, OPA1, CDKN2A, ACE, DBF4, CYP7A1, MTOR, POLB, HIF1A, ATP23, P4HA1, CTNNB1, OCRL, MTR, ME1, CNTNAP2, IL7, MIRLET7G, SLC17A3, POLG,
CYP11B1, ST13, CRYAB, NRAS, ARHGEF25, SUMO1, GSTM2, SRPK1, PADI4, PURA, CLEC4M, SNCA, GUCY2D, IRF4, NME1, RIPK2, MUTYH, CANX, SLC6A4, GALE, ZAP70, F2, CRYAA, LIG1, CASP3,
COPS8, MDM4, ATP2A2, RAD50, SCARB2, MIR127, PROM1, FMR1, RBBP8, POLQ, MAOB, EIF3G, CD80, ERCC2, F13A1, MDFIC, FCRL5, DNM2, PCSK1, OCLN, TUSC3, MSTN, IAPP, NPPB, HMGA1,
EIF1AX, GAPDHS, SFTPB, OLR1, LDHA, MDM2, COL1A2, UGT1A, IL10, AVPR2, SLC22A1, GLP1R, YBX1, POLH, ALYREF, STING1, CFTR, CA2, HOXA9, SFPQ, MLH1, DIABLO, CDA, AKT1, VEGFA,
CHRM3, RPLP2, SELPLG, NME4, IL1A, RPL7, APOB, AXL, MEF2C, GUCA1A, DDB2, PURB, KCNH2, TNFSF13B, CYP11B2, POU5F1, UBE3A, MTHFR, CDKN1A, APC, GATA4, DEFB1, CD52, TNFRSF6B, IL6,
SP1, ETF1, MECP2, PFKM, IGF1, OGG1, CYP2C8, NFYA, IGFBP4, ADAMTS10, PMP22, PON1, TSPY1, CDKL1, POLN, CLTC, ARAF, H3-4, LIN28A, FTO, CBX5, CDK2, MGC16025, LDLRAP1, DSPP,
CD209, DROSHA, IFNL3, THAP1, CASP8, SCD, ITGB2, EZR, BCL2L1, ITGB1, PTGS1, RIGI, UCP3, SELE, ASF1A, PPARG, ZRANB1, TK1, TBX5, ATP5F1B, DNM1, TRIM21, GNRHR, TP63, STAT3,
FTH1, COL18A1, CHAT, UTF1, MMP11, CGAS, CTSK, RHOA, GNAQ, SLC22A6, XRCC1, SP100, GSTA4, HINT1, SERPINA1, BACE1, MIR200B, PNPO, GSTA1, PDX1, MAP3K5, MOGAT2, FCER2, ABCG2, SMARCA5,
EGF, UCP2, SMARCE1, POLL, LMNA, GATA2, APOBEC3B, ABCB1, VWF, FCGRT, NFKB1, CDC20, APEX1, PPARD, MAD2L1, MYC, MRE11, CYP2A13, DCLRE1C, SOCS3, EIF4G1, SLC19A1, PAX3, ESR1, HLA-G,
PLA2G2A, NBN, FCGR3A, KAT5, STAU1, TNPO1, TG, ADORA2A, MT2A, CCR5, FAS, MIR3201, HPGD, MTHFD1L, RDH11, BRCA1, ASPM, DRD3, DICER1, NAT1, MAPK1, PLCB3, FFAR4, DRD4, COL1A1,
MPG, LRIG1, ASCL1, ZFP42, SLIT3, BST2, SMN2, RNU1-4, CD4, ENG, MSH6, NAMPT, UGT2B7, MET, CTLA4, EBF1, SMAD4, ICAM1, PTGIS, MAP2K1, MAPK3, LCAT, ATP2A1, TAF1, OPRM1,
CST3, DMD, TBK1, ACE2, TERT, MIR200C, ZBTB38, PTGS2, COL2A1, POLM, MTRR, CYREN, BCO1, DNTT, CES3, CLPB, FTL, HRAS, MADCAM1, COMT, NME2, KPNA2, UHRF1, CBS, KCNA3,
CHIT1, MMP14, TRIM5, SAMHD1, ANXA2, AKT2, AK1, EXOSC5, PDPK1, ABCC2, IGFBP5, TP73, ALB, CDC25B, ASF1B, GLRA1, ERCC1, TRPV6, CYP2D6, MID1, PHLDA2, IPO5, ITGAM, AS3MT, ERP44,
SPOP, NOTCH4, EPM2AIP1, ERBB2, HNRNPC, FTMT, PEPD, CXCL8, ZW10, PPIA, RAF1, RANBP2, HGF, ACY1, USP8, BCHE, NEK2, DRD2, NOS3, SRPX, KDM4B, RPLP1

Set: efficiency
